# abnormal tooth root development

Organism: Mus musculus
Source: Mouse Genome Informatics, Mammalian Phenotype annotations of single-gene genotypes

aberrant or incomplete formation of the part of a tooth that is implanted in the gum; the root is normally located below the neck of the tooth, covered by cementum rather than enamel, and attached by the periodontal ligament to the alveolar bone

Genes whose perturbation gives this phenotype (6):
- Nfic (nuclear factor I/C): Nfic<tm1Rmg>/Nfic<tm1Rmg> PMID:12529411
- Alpl (alkaline phosphatase, liver/bone/kidney): Alpl<tm1Jlm>/Alpl<tm1Jlm> PMID:22991301
- Csf1 (colony stimulating factor 1 (macrophage)): Csf1<tm1.2Sabw>/Csf1<tm1.2Sabw> PMID:21958845
- Ibsp (integrin binding sialoprotein): Ibsp<tm1Jeau>/Ibsp<tm1Jeau> PMID:23183644
- Rps6ka3 (ribosomal protein S6 kinase A3): Rps6ka3<tm1.1Kry>/Y PMID:24416220
- Ccdc154 (coiled-coil domain containing 154): Ccdc154<ntl>/Ccdc154<ntl> PMID:20121924

Identifier: MP:0011165
Synonyms: abnormal dental root development
Parent terms: is a abnormal tooth development; is a abnormal tooth root morphology
